Organism: Homo sapiens
Source: Probes & Drugs

Targets (4):
- MRGPRX2 (MAS related GPR family member X2): cellular pActivity 4.73
- OPRD1 (opioid receptor delta 1): biochemical pActivity 9.8
- OPRK1 (opioid receptor kappa 1): biochemical pActivity 6.82
- OPRM1 (opioid receptor mu 1): biochemical pActivity 7.67

Compound: KNT-127
